NR2E3 (nuclear receptor subfamily 2 group E member 3)
Homo sapiens, ChEA3 tissue library, upper GI

Content: genes co-expressed with the factor in samples of this tissue

Co-expressed genes (300):
PKD1L3 SERTM2 AC004381.8 CSPG4P13 ST3GAL1P1 RP11-119D9.4 BMS1P21 RP5-1065J22.4 SPDYE18 RP13-210D15.9 DDIT4L HPD ANKRD18CP FAM238A RP11-55J15.2 TRGV2 XXBAC-BPG181B23.6 RP11-885B4.2 RNY4P13 RP11-100G15.12 WHR1B RP11-346J10.2 RP11-23J9.7 ANTXRLP1 HHATL
CTD-2547E10.6 SIGLEC22P AC010547.9 RP11-84A14.6 LRRC37A15P DPPA2P4 TRIM17 SFTA3 SAA4 AQP2 RP11-58C22.1 AC096579.13 RP11-403I13.9 CTD-2285G11.1 HNRNPA1P7 GPR79P RP11-404P21.9 CLDN34 ACOT6 PPP1R2P1 RPL23AP1 AC131097.4 RP11-141C7.5 RP11-369J21.13 RP11-69H7.2
DEFB109B RP11-303G3.6 PDZK1P1 AP005242.1 CYP4F25P AL450992.6 ENPP7P4 RP11-262H14.11 AC018804.6 RP11-403P17.5 BMS1P7 MT1DP OR7E28P FAM90A12 TSSK2 CH17-478G19.2 CYP4A26P OR5BK1P RP11-157L3.6 TSSK1B IGKJ2 SAA2-SAA4 RP11-23J9.6 ANKRD20A17P RP11-392E22.5
RP11-1036E20.7 RP3-511B24.5 TRBV27 IFITM4P AC114737.3 AC007272.3 PRSS51 C5orf67 RP11-236F9.2 AC010642.2 UBE2L2 AC003958.1 KRT41P PGBD4P3 SNX18P26 XXBAC-BPG32J3.20 OOSP1 HCG22 RP11-73B2.6 RP11-702H23.2 RP11-274B21.13 RP11-495P10.10 NUP210P3 UBE2L4 IGKJ1
NBPF5P KRTAP5-2 MYBPC1 RP11-1221G12.2 TUBA3E PCBP2P1 RP11-15B24.3 AGAP13P RP11-343C2.9 ANTXRL RBMY2BP IGHGP LDC1P RP11-690I21.3 CEACAM20 AC007389.1 RBMY2CP RBMY2DP BMS1P3 TUBA3D AC027682.1 RNF2P1 MED28P7 RP11-403I13.4 BP-2171C21.2
TRGV3 OR8T1P TMSB4XP6 RP11-96A1.4 SPTLC1P1 FAM25BP TTN AP002884.2 RP11-645C24.4 REG3G TRGV4 RAB40AL NRN1L ADAM21 RP11-231I13.2 RP11-193F5.4 PARP4P3 TRGV1 NBPF7P OR6E1P GRIFIN CPO RP5-1173I20.1 DUXAP8 IMPA1P1
OR5BT1P CTD-2313N18.7 IGKJ4 RPL23AP51 OR1H1P GCSHP3 TPBGL OR52V1P CTC-250P20.2 DRC11L RP11-848G14.2 RP11-65N13.6 NUS1P2 RNASE2 CALML3 CDRT15 RP11-192N10.2 MRPS6P2 AC144568.4 FRG2KP FAM91A3P RP3-465N24.5 RP11-132M7.2 CD101 RP11-119F19.4
KRT18P60 OR6F1 ZNF705EP NLRP3P1 CATSPERZ IGHE AKR1C8 RP11-50E11.2 PFN1P10 TRGV5 ZBTB32 KRT8P47 RP11-402G3.5 UMOD SIGLEC6 ORM1 CYP2G1P C3orf85 AF001550.9 KRT37 PRAC2 HMGN2P27 ZP3RP AC073464.7 AC055876.1
OR5BA1P RP11-403F21.4 KRT18P7 MYOT RBBP4P2 RP11-551L14.8 RPL29P23 RP11-402G3.3 CTD-2575K13.6 UBE2Q2P11 RP11-12A20.11 MAGEB17 RP11-81A22.5 AC093724.2 TP53TG3D RP11-508N22.9 CDRT15P1 GAPDHS VENTXP6 CACNA1S CCND2P1 HSFY2 UOX KRT8P46 KCNK4
RP11-346M5.1 RP11-506K19.1 RP1-172H20.4 ACSM5 VWFP1 LILRA3 IGKV3OR2-268 SYT14P1 SLC25A24P1 RP11-723O4.3 XX-FW81066F1.2 AC092835.2 RP13-228J13.10 RP11-119J18.1 MYH7 CAPN3 RP1-172N19.1 SPATA20P1 FDPSP7 FAM187B2P IFNWP19 FGL1 IGKV1D-33 RBMY2AP RP11-1280N14.3
DPYS ULK4P2 MT1CP BPIFB9P EIF4BP2 C3orf80 BLID AC012501.3 LDHAL6B MRPL35P3 CRP HCG27 CLCA3P RP11-454P7.3 GOLGA8M AL365273.1 SLC6A21P RP13-210D15.4 CSPG4P5 HSD3BP5 YTHDF3 RP11-613H2.1 MAL2 RP11-106M3.2 RNF126P1
RP11-440I14.4 IGKJ3 RP11-474N8.9 CTD-2007N20.1 RP11-618P13.1 AC098826.5 RPSAP65 ENPP7P3 GS1-259H13.13 AC068279.3 RP11-343C2.7 PYY2 TRPV5 PPP1R2 FAM25C HMGN2P38 FAM25G RFPL1 LMO7DN MALL HMGN2P20 PRR13P1 ZBTB45P1 OR52H2P IL9RP3
